Organism: Homo sapiens
Source: Enrichr library BioPlex 2017
Set type: proteins that physically interact with the named protein or belong to its complex
Resource: http://bioplex.hms.harvard.edu/

Genes (26):
- SLC26A2 (solute carrier family 26 member 2)
- MTMR1 (myotubularin related protein 1)
- PIK3R3 (phosphoinositide-3-kinase regulatory subunit 3)
- PIK3R2 (phosphoinositide-3-kinase regulatory subunit 2)
- PIK3CB (phosphatidylinositol-4,5-bisphosphate 3-kinase catalytic subunit beta)
- BMPR1A (bone morphogenetic protein receptor type 1A)
- PTPRD (protein tyrosine phosphatase receptor type D)
- THAP11 (THAP domain containing 11)
- NEDD4L (NEDD4 like E3 ubiquitin protein ligase)
- ANKRD13D (ankyrin repeat domain 13D)
- MFAP3 (microfibril associated protein 3)
- EHD4 (EH domain containing 4)
- PKP4 (plakophilin 4)
- RHEB (Ras homolog, mTORC1 binding)
- TMEM205 (transmembrane protein 205)
- MYADM (myeloid associated differentiation marker)
- NEDD4 (NEDD4 E3 ubiquitin protein ligase)
- PIK3CA (phosphatidylinositol-4,5-bisphosphate 3-kinase catalytic subunit alpha)
- NFRKB (nuclear factor related to kappaB binding protein)
- PHLDB3 (pleckstrin homology like domain family B member 3)
- CACHD1 (cache domain containing 1)
- CUEDC1 (CUE domain containing 1)
- ZDHHC9 (zDHHC palmitoyltransferase 9)
- PKP2 (plakophilin 2)
- FLT4 (fms related receptor tyrosine kinase 4)
- RHBDF2 (rhomboid 5 homolog 2)

Set: C12orf59
